Organism: Mus musculus
Source: miEAA, GO Annotations indirect mature

microRNAs (24):
- mmu-miR-1195
- mmu-miR-142a-3p
- mmu-miR-15a-5p
- mmu-miR-181a-5p
- mmu-miR-183-5p
- mmu-miR-1941-5p
- mmu-miR-19a-3p
- mmu-miR-19b-3p
- mmu-miR-201-5p
- mmu-miR-223-3p
- mmu-miR-29a-3p
- mmu-miR-301b-3p
- mmu-miR-3089-5p
- mmu-miR-3090-3p
- mmu-miR-30e-5p
- mmu-miR-3112-5p
- mmu-miR-342-3p
- mmu-miR-344d-3p
- mmu-miR-344e-3p
- mmu-miR-345-3p
- mmu-miR-377-3p
- mmu-miR-410-3p
- mmu-miR-804
- mmu-miR-871-5p

microRNA set: low-density lipoprotein particle receptor activity (GO:0005041)
